Gene set: PMC8390679-41467 2021 25186 MOESM5 ESM.xlsx-HOXD4-Unnamed 6 HOXD4
Species: Homo sapiens
Database: Enrichr library Rummagene transcription factors
Study: PMC8390679
Set type: gene sets mined from supplementary tables of open-access papers
Resource: https://rummagene.com/

Genes (34):
- HOXB5 (homeobox B5)
- FAM181B (family with sequence similarity 181 member B)
- BMP4 (bone morphogenetic protein 4)
- ZBTB40 (zinc finger and BTB domain containing 40)
- ARHGEF9 (Cdc42 guanine nucleotide exchange factor 9)
- LIMCH1 (LIM and calponin homology domains 1)
- TAC3 (tachykinin precursor 3)
- PIK3C2B (phosphatidylinositol-4-phosphate 3-kinase catalytic subunit type 2 beta)
- PLCH1 (phospholipase C eta 1)
- GZF1 (GDNF inducible zinc finger protein 1)
- ELAVL4 (ELAV like RNA binding protein 4)
- PBX2 (PBX homeobox 2)
- PRICKLE2 (prickle planar cell polarity protein 2)
- RAB1A (RAB1A, member RAS oncogene family)
- ZBTB14 (zinc finger and BTB domain containing 14)
- MYO16 (myosin XVI)
- DENR (density regulated re-initiation and release factor)
- KCNS3 (potassium voltage-gated channel modifier subfamily S member 3)
- PLEKHA2 (pleckstrin homology domain containing A2)
- TMEM94 (transmembrane protein 94)
- FGF4 (fibroblast growth factor 4)
- PIAS1 (protein inhibitor of activated STAT 1)
- AAK1 (AP2 associated kinase 1)
- HOXA10 (homeobox A10)
- HOXD9 (homeobox D9)
- PFKM (phosphofructokinase, muscle)
- FABP7 (fatty acid binding protein 7)
- KLHDC10 (kelch domain containing 10)
- TNRC6A (trinucleotide repeat containing adaptor 6A)
- TYRO3 (TYRO3 protein tyrosine kinase)
- ENO3 (enolase 3)
- PABIR1 (PP2A Aalpha (PPP2R1A) and B55A (PPP2R2A) interacting phosphatase regulator 1)
- SLC25A4 (solute carrier family 25 member 4)
- DPYSL3 (dihydropyrimidinase like 3)
